IRF3 (interferon regulatory factor 3)
Homo sapiens, ChEA3 tissue library, pancreas

Content: genes co-expressed with the factor in samples of this tissue

Co-expressed genes (300):
PRKD2, PNKP, LCAT, CENPT, KMT5C, CLASRP, RDH13, TBC1D17, SPDYE10, ARRDC1, LIME1, TMEM86B, DHX34, PROSER3, MICALL2, ANKRD13D, ARFGAP1, SPDYE3, RRN3P3, SAP25, DENND6B, SNRNP70, D2HGDH, TAFAZZIN, RHBDF2,
UPK3BL1, PHKG2, FAM156B, TMEM44, TOP6BL, IDUA, TCIRG1, GLI4, PLA2G4B, ANKS3, INTS11, CDK18, PHYKPL, ANAPC2, ATG4B, RHOT2, SLC12A9, CCDC57, RTEL1-TNFRSF6B, KMT2B, RP11-274B21.3, MZF1, UBALD1, SLC8B1, AGAP9,
STAG3L3, PPP1R16A, ZMIZ2, KIFC2, CCDC142, TRPM4, ZNF707, TMC4, CDK5RAP3, RABEP2, WASH6P, HDAC10, AC093838.4, TELO2, DRD4, EXD3, ZBTB12BP, PPP1R12C, EGFL8, NOXA1, MROH1, TNFRSF25, SPACA6, DNASE1, GSDMD,
STAG3L2, AGAP4, DTX2P1, C1orf159, ZNF276, SLC26A6, EML3, ZNF692, MRI1, OGFR, WASH7P, PDLIM7, TRMT1, ARHGEF1, CAPN10, NBPF15, SELENOO, ANKMY1, LZTS2, MAPK8IP3, FCHSD1, GRK2, POLR2J3, UCKL1, RHPN1,
BICRA, LENG8, PIDD1, NFKBID, ZGPAT, KAT2A, AGER, NFATC2IP, ADCK5, CCDC88B, SLC27A1, AGAP6, ENKD1, LY6G5B, RTEL1, DGKQ, ENGASE, MIGA2, FAM193B, DDX51, SYMPK, ZNF444, SH3GL1P3, NPIPB5, RABL6,
XAF1, CC2D1A, EPS8L1, STX4, GGA1, TMEM259, RECQL5, PARP10, SH2B1, MTA1, CIAO3, VPS9D1, KRI1, SPDYE16, HSH2D, MAMDC4, PILRB, RGS12, STAG3L1, ACIN1, CDK10, CLK2, PCED1A, LLNLF-173C4.1, GDPD3,
WASH2P, CDC37, FAM157A, PRKRIP1, ZNF785, TCF25, BICDL2, ANKRD11, ABCA7, CNKSR1, SPDYE1, INO80B, CPT1B, WDR90, RP11-155N3.4, STK25, DCAF15, PPP1R13L, YJU2B, DOCK6, AGAP5, VPS28, RP11-252A24.2, PLXNA3, SPDYE5,
APBA3, SLC23A3, DENND3, RPS20P33, PRSS22, DUS1L, GTF2IRD1, MEF2B, ELMO3, TMEM198B, FHOD1, AC141586.5, SYTL1, PACS2, INF2, FAAP100, RNF207, TSC2, POU5F1, CABP4, TRIP10, HEXD, TUBA3D, GAK, FHIP2B,
MAP2K7, SHROOM1, RPSAP36, CHKB, CYTH2, BRAT1, PTK6, SPSB3, SIN3B, SLC75A1, PLEKHM1P1, NEIL1, NPEPL1, SH2D3A, AP1G2, SPPL2B, KCNN4, FBXL6, RP11-616K22.1, BRF1, SULT1A3, CCDC146, ZNF205, RP11-34P13.15, EHMT1,
AHSA2P, PLEKHN1, TEPSIN, FCSK, CICP14, ZNF415P1, DGKA, FASTK, MIB2, RP4-583P15.15, ZBTB48, ATAD3B, GATD1, HGS, SIM2, TSLIG3C, SLC25A29, PNPLA7, CCDC9, THBS3, MYL5, GFUS, NUTM2G, RP11-514P8.6, NKTR,
PICK1, MAN2C1, PHB1P19, SHFL, WASH3P, E4F1, CROCC, ZNF500, NPIPB3, CYP2D7, EMC3-AS1, PLXNB1, ZNF579, CROCCP3, CEP131, PTOV1, WASHC1, ZBTB7A, ALS2CL, CHKB-CPT1B, RAB40C, ARFRP1, CCDC61, CTC-471F3.5, RP11-615I2.3,
EME2, UBA7, MED25, ZFTRAF1, ANKZF1, ANO8, AC005086.2, NEK8, SHARPIN, TRPV1, AGAP3, ZNF587, EXOC3L4, COQ8B, AC009237.8, ARAP3, MLKL, TUBGCP6, ASS1P2, KCNK6, NFKB2, SPDYE11, POLM, SIRT7, SH3GLB2
